Organism: Mus musculus
Source: miEAA, GO Annotations indirect mature

microRNAs (50):
- mmu-miR-101c
- mmu-miR-106a-5p
- mmu-miR-106b-5p
- mmu-miR-1197-3p
- mmu-miR-124-3p
- mmu-miR-1251-5p
- mmu-miR-136-5p
- mmu-miR-150-5p
- mmu-miR-17-5p
- mmu-miR-1894-5p
- mmu-miR-1930-5p
- mmu-miR-1931
- mmu-miR-1a-3p
- mmu-miR-1b-3p
- mmu-miR-206-3p
- mmu-miR-20a-5p
- mmu-miR-20b-5p
- mmu-miR-212-5p
- mmu-miR-25-3p
- mmu-miR-2861
- mmu-miR-296-3p
- mmu-miR-301b-3p
- mmu-miR-3057-3p
- mmu-miR-3091-3p
- mmu-miR-3095-3p
- mmu-miR-3108-5p
- mmu-miR-3110-5p
- mmu-miR-32-5p
- mmu-miR-329-3p
- mmu-miR-337-3p
- mmu-miR-344d-3p
- mmu-miR-344e-3p
- mmu-miR-362-3p
- mmu-miR-363-3p
- mmu-miR-367-3p
- mmu-miR-3961
- mmu-miR-410-3p
- mmu-miR-466i-3p
- mmu-miR-466l-3p
- mmu-miR-5101
- mmu-miR-5125
- mmu-miR-5127
- mmu-miR-542-3p
- mmu-miR-669b-5p
- mmu-miR-679-3p
- mmu-miR-692
- mmu-miR-802-5p
- mmu-miR-92a-3p
- mmu-miR-92b-3p
- mmu-miR-93-5p

microRNA set: synaptonemal complex assembly (GO:0007130)
